Organism: Saccharomyces cerevisiae
Source: TFLink, small- and large-scale evidence

Targets (1422):
AAD10, AAD15, AAD16, AAH1, AAP1, AAT2, ABF2, ABP140, ABZ1, ABZ2, ACB1, ACC1, ACE2, ACF2, ACO1, ACO2, ACP1, ACS2, ADD37, ADE13, ADE16, ADE17, ADE2, ADE3, ADE4,
ADE5, ADE6, ADH7, ADI1, AEP1, AFG2, AFT1, AFT2, AGA1, AGA2, AHC2, AHP1, AHT1, AIM14, AIM19, AIM20, AIM34, AIM36, AIM41, AIM44, AIM7, AIP1, AKR1, ALA1, ALB1,
ALG12, ALG13, ALG14, ALG7, ALG8, ALG9, ALO1, ALR1, ALT1, ALT2, ALY1, AMD1, AMN1, ANB1, APE2, APL5, APL6, APP1, APQ12, APS2, APT1, ARB1, ARC15, ARC18, ARC19,
ARE1, ARF1, ARF2, ARG4, ARG7, ARG8, ARH1, ARL1, ARN2, ARP5, ARP9, ARV1, ASE1, ASG1, ASI1, ASN1, ASN2, ASP3-1, ASP3-2, ASP3-3, ASP3-4, AST1, ATF1, ATF2, ATG11,
ATG12, ATG26, ATG27, ATG33, ATG5, ATM1, ATP1, ATP14, ATP15, ATP16, ATP17, ATP18, ATP19, ATP2, ATP20, ATP23, ATP3, ATP5, ATP7, ATP8, ATR1, ATX1, AUS1, AVL9, AVO1,
AVT1, BAT2, BCH1, BEM1, BEM3, BET1, BET3, BET5, BFR1, BFR2, BLI1, BMS1, BNA1, BNA2, BNI1, BOL3, BPL1, BRE5, BRO1, BSC1, BUD19, BUD21, BUD23, BUD27, BUD28,
BUD6, BUD7, BUD9, BXI1, CAF130, CAF20, CAP1, CAT8, CBC2, CBF5, CBR1, CCC1, CCR4, CCT4, CCT5, CCT7, CCW12, CCW14, CCW22, CDC14, CDC25, CDC26, CDC31, CDC42, CDC5,
CDC55, CDC60, CET1, CFD1, CFT1, CGI121, CHA4, CHO2, CHS2, CHS7, CIS3, CIT1, CKA2, CLA4, CLF1, CLN2, CLN3, CLU1, CMD1, CNA1, CNB1, CNL1, COA1, COA4, COF1,
COG5, COP1, COQ11, COQ5, COQ9, COR1, COT1, COX12, COX13, COX14, COX16, COX17, COX4, COX5A, COX6, COX7, COX8, COX9, CPR2, CPR3, CPR5, CQD2, CRM1, CRR1, CRT10,
CSE1, CSE2, CSN9, CTF19, CTR2, CTR9, CTS1, CUE1, CUE4, CUP2, CWP1, CWP2, CYB2, CYC1, CYT1, CYT2, DAL2, DAL3, DAP1, DAP2, DBP2, DBP6, DCG1, DCP2, DCR2,
DDR2, DDR48, DED1, DED81, DEF1, DFG10, DFR1, DGK1, DIA1, DIA2, DIF1, DIP2, DIP5, DIS3, DLD1, DLD2, DLS1, DML1, DNM1, DPH6, DPL1, DPS1, DRS1, DSE1, DSE2,
DSE3, DSE4, DSF1, DSK2, DSL1, DSS1, DSS4, DUS3, DUT1, EAF6, EAP1, ECL1, ECM13, ECM15, ECM16, ECM19, ECM22, ECM30, ECM8, EDC2, EEB1, EFM1, EFR3, EFT1, EGD1,
EGD2, EGT2, ELC1, ELF1, ELP3, EMC1, EMC3, EMC4, EMC5, EMC6, EMP24, EMP70, EMW1, ENA1, ENA2, ENB1, ENP2, EPS1, ERB1, ERC1, ERD2, ERG2, ERG26, ERG28, ERG5,
ERG6, ERG7, ERG9, ERP1, ERP4, ERP6, ERS1, ERV14, ERV15, ERV2, ERV25, EST3, ETT1, EXO1, FAA1, FAA3, FAA4, FAP1, FAR11, FAS1, FAS2, FCP1, FCY1, FCY2, FEN2,
FET3, FET4, FKH2, FKS1, FLC3, FLO1, FLO5, FLO8, FMP46, FOL1, FOL3, FPR1, FPR4, FRA1, FRE1, FRE7, FRE8, FRK1, FRQ1, FRS1, FRS2, FRT1, FSH2, FUB1, FUN12,
FUN14, FYV5, GAA1, GAL11, GAL2, GAS3, GAT1, GAT2, GCD1, GCD11, GCD6, GCN20, GCN4, GCR1, GCV3, GDH1, GDH3, GDI1, GDS1, GEP4, GET2, GEX2, GGA2, GIM5, GIP3,
GIS1, GIS4, GLT1, GNA1, GND1, GNT1, GON7, GOT1, GPI11, GPI13, GPI16, GPM1, GPT2, GPX2, GRE2, GRS1, GRX1, GRX2, GRX4, GRX5, GRX7, GRX8, GSH1, GSP1, GUA1,
GUD1, GUK1, GUS1, GUT2, GYL1, GYP6, GYP8, GZF3, HAL5, HAL9, HAM1, HAP4, HAS1, HCA4, HCH1, HDA1, HEF3, HEL2, HEM1, HEM3, HER1, HHF1, HHT1, HIM1, HIR2,
HIS4, HIS7, HMF1, HMG1, HMLALPHA2, HMRA2, HMS2, HNM1, HNT1, HNT2, HOF1, HOG1, HOL1, HOM3, HOR7, HOT13, HRD1, HRD3, HRI1, HRP1, HRR25, HRT1, HSC82, HSH155, HSP10,
HSP82, HST1, HTA1, HTA2, HTB1, HTB2, HTS1, HTZ1, HUA1, HUB1, HXT2, HYP2, HYR1, ICS3, IDP1, IDP3, IDS2, IES4, IFH1, IGO1, IKI3, ILM1, ILS1, ILV1, ILV2,
IMD4, IMG1, IMG2, IMP1, IMP2, IMP2', INA17, INH1, INM1, INM2, IOC4, IPI3, IRA2, IRC20, IRC21, IRC23, IRC24, IRC7, ISA1, ISA2, ISD11, ISU2, ISW2, ITC1, ITR2,
IXR1, IZH4, JEN1, KAP104, KAP120, KAP123, KAP95, KEL3, KEX2, KGD1, KGD2, KGD4, KIN1, KIN2, KNS1, KRE1, KRE33, KRE5, KRI1, KRS1, KSS1, KTR2, LAC1, LAM1, LAS21,
LCL2, LDB16, LDB18, LDB19, LDB7, LEU1, LEU3, LEU4, LEU9, LIP1, LOS1, LRE1, LRO1, LSM2, LSM5, LSM6, LSM7, LSM8, LYP1, LYS21, LYS4, MAE1, MAG2, MAK3, MAK5,
MBA1, MBF1, MCH4, MCH5, MCM4, MCM5, MDE1, MDJ2, MDL1, MDL2, MDM20, MDM31, MDM35, MED1, MED11, MEP1, MER1, MES1, MET12, MET14, MET31, MET4, MET6, MEX67, MGA2,
MGR2, MIC12, MIC27, MID1, MIM1, MIP1, MIR1, MIX14, MIX17, MIX23, MKK1, MKK2, MKS1, MKT1, MLC1, MMF1, MMR1, MMS2, MMS22, MMT1, MNE1, MNL1, MNL2, MNT3, MNT4,
MON2, MOT1, MPC1, MPC2, MPC3, MPM1, MPT5, MRM2, MRN1, MRP10, MRP17, MRP21, MRP8, MRPL1, MRPL13, MRPL20, MRPL27, MRPL28, MRPL31, MRPL32, MRPL33, MRPL36, MRPL37, MRPL38, MRPL39,
MRPL44, MRPL49, MRPL6, MRPL9, MRPS12, MRPS16, MRPS18, MRS2, MRS6, MRX7, MSC2, MSC3, MSC6, MSD1, MSH2, MSL5, MSN2, MSN5, MSO1, MSS116, MST28, MTR2, MTR4, MUB1, MXR2,
MYO2, MYO5, NAB3, NAB6, NAM7, NAM9, NAN1, NAT1, NAT2, NBA1, NCL1, NCP1, NCS2, NDI1, NEW1, NHA1, NHP6A, NIP1, NIP100, NIP7, NIS1, NMA111, NMD2, NMD3, NMD5,
NNT1, NOC2, NOC3, NOG1, NOP10, NOP14, NOP16, NOP2, NOP4, NOP53, NOP56, NOP58, NOP7, NOP8, NOP9, NOT3, NPC2, NPR1, NRP1, NRT1, NST1, NTC20, NTE1, NTF2, NTH2,
NTO1, NUP100, NUP120, NUP133, NUP2, NUP42, NYV1, OAC1, OAF3, OAZ1, OCA2, OCT1, OLA1, OLE1, OM14, OPI10, ORC5, ORC6, ORM2, OSH7, OST4, OXA1, OXR1, PAB1, PAC1,
PAC10, PAD1, PAM17, PAN2, PAT1, PBA1, PBY1, PCL1, PDC2, PDE2, PDH1, PDR5, PDX3, PEP3, PEP5, PES4, PET20, PET309, PET494, PET8, PET9, PEX17, PEX2, PEX32, PEX6,
PFK1, PFK2, PGA2, PGC1, PGS1, PHM6, PHO8, PHO81, PHS1, PIH1, PIN3, PIN4, PKH2, PKR1, PLB2, PLP1, PMA2, PML39, PMP1, PMP2, PMP3, PMT1, PMT3, PMT4, PMT6,
PNC1, PNP1, POC4, POF1, POM152, POM33, POP5, POP6, POP7, POP8, POR2, PPH21, PPM2, PPQ1, PPS1, PPT2, PRE3, PRE7, PRE8, PRM15, PRM5, PRP2, PRP3, PRP43, PRP8,
PRS1, PRT1, PRX1, PRY2, PRY3, PSD2, PSE1, PSF3, PSK2, PST2, PTC5, PTH1, PTM1, PTP1, PTR2, PTR3, PUB1, PUF2, PUF4, PUN1, PUP3, PUS7, PUT2, PUT3, PWP1,
PWP2, PXA2, QCR10, QCR2, QCR6, QCR7, QCR8, QCR9, QRI5, RAD23, RAD28, RAD33, RAD53, RAT1, RBD2, RBL2, RCF2, RCK2, RCN2, RCO1, RCR1, RDI1, RDL1, RDL2, REA1,
RET1, RET3, REV1, REX2, RFA2, RFC1, RFS1, RGR1, RGT1, RHO2, RHO3, RIB2, RIB4, RIB5, RIF1, RIM1, RIM101, RIO1, RIP1, RIX1, RKM1, RLI1, RME1, RNA1, RNH203,
RNR1, ROK1, ROM2, ROX3, ROY1, RPA12, RPA135, RPA190, RPA34, RPB10, RPB11, RPB7, RPB8, RPB9, RPC10, RPC82, RPE1, RPG1, RPL11A, RPL11B, RPL12A, RPL12B, RPL13B, RPL14A, RPL14B,
RPL15B, RPL16A, RPL16B, RPL17A, RPL17B, RPL18A, RPL18B, RPL19A, RPL19B, RPL1A, RPL1B, RPL20A, RPL20B, RPL21A, RPL21B, RPL22A, RPL22B, RPL23A, RPL23B, RPL24A, RPL25, RPL26A, RPL26B, RPL27A, RPL27B,
RPL28, RPL29, RPL2A, RPL30, RPL31A, RPL31B, RPL32, RPL33A, RPL33B, RPL34A, RPL34B, RPL35A, RPL35B, RPL36A, RPL36B, RPL37A, RPL37B, RPL38, RPL40A, RPL40B, RPL41A, RPL42A, RPL42B, RPL43A, RPL43B,
RPL4A, RPL5, RPL6A, RPL6B, RPL7A, RPL7B, RPL9B, RPM2, RPN1, RPN13, RPN2, RPO21, RPP1A, RPP1B, RPP2A, RPP2B, RPS10A, RPS10B, RPS11A, RPS11B, RPS12, RPS13, RPS14A, RPS15, RPS16B,
RPS17A, RPS17B, RPS18A, RPS18B, RPS19A, RPS19B, RPS1A, RPS1B, RPS21A, RPS21B, RPS22B, RPS23A, RPS23B, RPS24B, RPS25A, RPS25B, RPS26A, RPS26B, RPS27A, RPS27B, RPS28B, RPS29A, RPS29B, RPS30A, RPS30B,
RPS31, RPS4B, RPS6A, RPS6B, RPS7A, RPS8A, RPS8B, RPS9A, RPS9B, RRB1, RRP12, RRP40, RRP5, RRP6, RRT12, RSC2, RSC3, RSC58, RSM10, RSM18, RSM19, RSM27, RSM7, RTC6, RTG1,
RTP1, RTS1, RTT10, RUB1, RVB2, SAC1, SAC6, SAD1, SAN1, SAP185, SAP30, SAR1, SAS10, SBE2, SBH2, SBP1, SCD5, SCH9, SCM4, SCP160, SCS22, SCT1, SCW10, SCW11, SDA1,
SDC25, SDH1, SDH2, SDH3, SDH4, SDH5, SDH8, SDL1, SDO1, SEC10, SEC11, SEC12, SEC21, SEC22, SEC26, SEC27, SEC59, SEC62, SEC63, SEC66, SEC72, SEC8, SED1, SEI1, SEM1,
SEN54, SET1, SET2, SFB2, SFH5, SFP1, SFT1, SGD1, SGF11, SGS1, SHE4, SIC1, SIN3, SIP5, SIS2, SIT1, SKO1, SKP2, SKY1, SLA2, SLM4, SLN1, SLP1, SMA2, SMC2,
SMD3, SMF2, SMF3, SMI1, SML1, SMT3, SMX2, SNA2, SNA3, SNC1, SNC2, SND1, SND2, SND3, SNL1, SNO1, SNO3, SNQ2, SNU114, SNU13, SNU66, SNX3, SOD1, SOD2, SOH1,
SOL3, SOL4, SOM1, SOR1, SPB1, SPC1, SPC2, SPC29, SPC3, SPE4, SPG3, SPI1, SPL2, SPO19, SPO21, SPP382, SPS2, SPT14, SPT20, SPT4, SPT5, SRB6, SRC1, SRL1, SRO7,
SRP1, SRP101, SRP21, SRP68, SRP72, SRV2, SSB1, SSC1, SSE1, SSH1, SSK22, SSM4, SSN3, SSP120, SSS1, SST2, SSU1, SSY1, SSY5, SSZ1, STB6, STE14, STE18, STE23, STF2,
STI1, STM1, STO1, STP3, STP4, STT3, STT4, STV1, SUB2, SUI1, SUM1, SUN4, SUP35, SUP45, SUV3, SVF1, SVL3, SVP26, SVS1, SWI1, SWI3, SWI6, SWM2, SWS2, SYG1,
SYH1, SYN8, SYO1, SYS1, TAF9, TAH1, TAH18, TAT1, TAT2, TAZ1, TCB1, TCB2, TCB3, TCD2, TCP1, TDA7, TDA9, TEA1, TEN1, TGL1, THG1, THI6, THI7, THI72, THO2,
THS1, TIF11, TIF4631, TIM10, TIM11, TIM12, TIM13, TIM17, TIM18, TIM44, TIM50, TIM8, TIR1, TIR4, TIS11, TMA16, TMA19, TMA7, TMC1, TMN3, TNA1, TOA2, TOM20, TOM22, TOM6,
TOM7, TOM71, TOP2, TOS6, TPA1, TPI1, TPM1, TPO1, TRE1, TRE2, TRM1, TRM112, TRM2, TRM3, TRM44, TRM5, TRP2, TRS130, TRS20, TRX1, TRX2, TSA1, TSA2, TSR4, TVP15,
TVP18, TY1B-DR6, TY1B-JR1, TY1B-JR2, TY1B-LR1, TY1B-PL, TY1B-PR2, TY2B-DR1, TY2B-OR1, TYW1, UBA1, UBC11, UBC12, UBC4, UBC7, UBC9, UBI4, UBP8, UFE1, UFO1, UGA1, UGA3, UGO1, UIP3, ULS1,
UME6, UMP1, UPC2, UPS1, UPS2, URA2, URB2, URK1, URM1, UTP13, UTP14, UTP15, UTP21, UTP22, UTP25, UTP4, UTR4, VAC8, VAM3, VAS1, VBA1, VBA4, VHT1, VID22, VIP1,
VMA11, VMA13, VMA3, VMA7, VMA9, VNX1, VPH1, VPH2, VPS1, VPS16, VPS3, VPS33, VPS34, VPS35, VPS38, VPS55, VPS68, VPS74, VTC1, VTC2, VTC3, VTC4, VTI1, WHI2, WHI3,
XYL2, YAH1, YBP1, YBT1, YCF1, YCH1, YCK1, YCK3, YCP4, YDJ1, YEF3, YET1, YET2, YET3, YFH1, YHB1, YIP3, YIP4, YKE2, YKT6, YMD8, YME1, YME2, YNG1, YNK1,
YOP1, YPI1, YPS3, YPT1, YPT7, YRA2, YRF1-1, YRF1-2, YRF1-3, YRF1-4, YRF1-5, YRF1-6, YRF1-7, YSH1, YSY6, YTM1, ZDS1, ZEO1, ZIM17, ZPR1, ZRC1, ZUO1

Transcription factor: HAP2 (transcription activator HAP2)
